# regulation of blood circulation

Organism: Gallus gallus
Source: Gene Ontology annotations
Aspect: biological process
Evidence codes: IEA electronic annotation

Any process that modulates the frequency, rate or extent of blood circulation.

Genes annotated directly (2):
- NOS1 (nitric oxide synthase 1): involved in, IEA
- NOS3 (nitric oxide synthase 3): involved in, IEA

Further genes annotated to more specific terms (99):
CALM1, AGTR2, CACNA1C, LOC395944, STC1, FKBP1A, KCNJ5, CACNA2D1, GJC3, FGG, EDN2, ITGB1, KCNE5, HTR1A, FGF13, GCH1, DOCK4, P2RX4, CHRM2, SNTA1, KCNJ2, CASQ2, AGTR1, AGT, KCNH6,
ITGA4, ADRA2C, SVEP1, DMD, ADRA1D, MYL3, HRH1, KCNH2, FGB, TBXA2R, DSG2, CLIC2, MYL2, SCN4B, KCNE3, MYH7, ATP2B4, JUP, HRH2, TMEM65, BMP10, MYBPC3, A0A8V0Z6Z5, SLC1A1, EDNRB,
CTNNA3, HCN4, EHD3, EDN3, ADRB3, KCNQ1, TGFB2, A0A8V0ZHG0, CAV1, PLN, SRC, CACNA1D, RNF207, DSP, CAV3, CACNB2, ADRB1, ITGA9, A0A8V0YDX3, GJA5, NKX2-5, GPD1L, TNNT2, ANK2, AKAP9,
DLG1, KCNE4, AVPR1B, ATP2A2, DOCK5, KCNE2, RYR2, GSTO2, MYL4, RNLS, BMPR2, ZC3H12A, ATP1B1, EDN1, KCNE1, GRK2, ADRA1B, TNNI3K, PKP2, A0A8V1A1B4, TMEM161B, SCN5A, OXTR, AVPR2C

Identifier: GO:1903522
Parent terms: is a regulation of system process
Regulates: regulates blood circulation
Child terms with annotated genes: regulation of heart contraction (80); regulation of vasoconstriction (25); negative regulation of blood circulation (5); positive regulation of blood circulation (10)
